Organism: Macaca mulatta
Source: Gene Ontology annotations
Aspect: biological process
Evidence codes: IBA biological aspect of ancestor; IEA electronic annotation

Genes annotated directly (1):
- UGP2 (UDP-glucose pyrophosphorylase 2): involved in, IEA; IBA

Further genes annotated to more specific terms (2):
- UGGT1 (UDP-glucose glycoprotein glucosyltransferase 1)
- UGGT2 (UDP-glucose glycoprotein glucosyltransferase 2)

GO term: UDP-alpha-D-glucose metabolic process
The chemical reactions and pathways involving UDP-alpha-D-glucose, a substance composed of alpha-D-glucose in glycosidic linkage with uridine diphosphate.
Identifier: GO:0006011
Synonyms: UDP-glucose metabolism
Parent terms: is a nucleotide-sugar metabolic process
Child terms with annotated genes: UDP-glucosylation (2)
